# NONHSAG025050

Organism: Homo sapiens
Source: miEAA, NPInter mature

microRNAs (5):
hsa-miR-18a-3p, hsa-miR-18b-5p, hsa-miR-205-5p, hsa-miR-4735-5p, hsa-miR-493-5p
